# 17-beta-hydroxysteroid dehydrogenase (NADP+) activity

Organism: Bos taurus
Source: Gene Ontology annotations
Aspect: molecular function
Evidence codes: IEA electronic annotation; ISS sequence or structural similarity

Catalysis of the reaction: a 17-beta-hydroxysteroid + NADP+ = a 17-oxosteroid + NADPH + H+.

Genes annotated directly (3):
- AKR1C3: enables, ISS; IEA
- DHRS11 (dehydrogenase/reductase 11): enables, ISS; IEA
- HSD17B1 (hydroxysteroid 17-beta dehydrogenase 1): enables, IEA

Further genes annotated to more specific terms (4):
- AKR1C4 (aldo-keto reductase family 1, member C4 (chlordecone reductase; 3-alpha hydroxysteroid dehydrogenase, type I; dihydrodiol dehydrogenase 4))
- HSD17B12 (hydroxysteroid 17-beta dehydrogenase 12)
- HSD17B3 (hydroxysteroid 17-beta dehydrogenase 3)
- HSD17B6 (hydroxysteroid 17-beta dehydrogenase 6)

Identifier: GO:0072582
Parent terms: is a steroid dehydrogenase activity, acting on the CH-OH group of donors, NAD or NADP as acceptor
Child terms with annotated genes: testosterone dehydrogenase (NADP+) activity (6)
